holocytochrome-c synthase activity
Candida albicans SC5314, Gene Ontology annotations

Catalysis of the reaction: holocytochrome c = apocytochrome c + heme.

Identifier: GO:0004408
Parent terms: is a carbon-sulfur lyase activity; is a catalytic activity, acting on a protein
Aspect: molecular function
Evidence codes: IBA biological aspect of ancestor; IGI genetic interaction; ISS sequence or structural similarity; NAS non-traceable author statement

Genes annotated directly (2):
- CYC3 (holocytochrome c synthase): enables, IGI with SGD:S000000037 PMID:9786186; ISS PMID:9786186; IBA
- CYT2 (cytochrome c1 heme lyase): enables, NAS PMID:15387822; IBA
